acetylcholine transport
Homo sapiens, Gene Ontology annotations

The directed movement of acetylcholine into, out of or within a cell, or between cells, by means of some agent such as a transporter or pore. Acetylcholine is an acetic acid ester of the organic base choline and functions as a neurotransmitter, released at the synapses of parasympathetic nerves and at neuromuscular junctions.

Identifier: GO:0015870
Parent terms: is a nitrogen compound transport; is a acetate ester transport
Child terms with annotated genes: acetylcholine uptake (2); acetylcholine secretion (1)
Aspect: biological process
Evidence codes: IDA direct assay; IEA electronic annotation

Genes annotated directly (2):
- SLC22A1 (solute carrier family 22 member 1): involved in, IDA PMID:15817714; IEA
- SLC22A2 (solute carrier family 22 member 2): involved in, IDA PMID:15817714

Further genes annotated to more specific terms (3):
- SLC18A3 (solute carrier family 18 member A3)
- SLC22A4 (solute carrier family 22 member 4)
- SLC44A4 (solute carrier family 44 member 4)
